Organism: Homo sapiens
Source: Harmonizome dataset HMDB Metabolites of Enzymes
Set type: metabolite
Association: protein-metabolite associations by manual literature curation
Measurement: association by literature curation

Genes (34):
DGAT1, LIPG, LIPE, MOGAT1, MGLL, LIPF, MTTP, APOE, LPL, CES1, PNLIPRP2, CPT1A, CPT2, APOA5, DGAT2, P4HB, PNPLA4, CD36, APOA4, APOC3, SLC27A1, PNLIP, CEL, APOA1, MOGAT2,
PLB1, PNLIPRP1, MOGAT3, CETP, LIPA, PNPLA3, APOB, CPT1B, LIPC

Gene list: TG(18:4(6Z,9Z,12Z,15Z)/18:1(11Z)/18:4(6Z,9Z,12Z,15Z))
Link: http://www.hmdb.ca/metabolites/HMDB55411
